chromosome 15q13.3 microdeletion syndrome
Rattus norvegicus, Alliance of Genome Resources disease annotations

A chromosomal deletion syndrome that is characterized by intellectual dsability, developmental delay, autism spectrum disorder and seizure, has material basis in autosomal dominant inheritance of partial deletion of the long arm of chromosome 15.

Identifier: DOID:0060394
Synonyms: 15q13.3 microdeletion; 15q13.3 microdeletion syndrome; chromosome 15q13.3 deletion syndrome
Parent terms: is a chromosomal deletion syndrome; is a intellectual disability; is a visual epilepsy
Evidence codes: IEA electronic annotation

Associated genes (5):
- Otud7a (OTU deubiquitinase 7A): implicated via orthology, IEA based on Otud7a (Mmu)
- Trpm1 (transient receptor potential cation channel, subfamily M, member 1): implicated via orthology, IEA based on Trpm (Dme)
- Trpm3 (transient receptor potential cation channel, subfamily M, member 3): implicated via orthology, IEA based on Trpm (Dme)
- Trpm6 (transient receptor potential cation channel, subfamily M, member 6): implicated via orthology, IEA based on Trpm (Dme)
- Trpm7 (transient receptor potential cation channel, subfamily M, member 7): implicated via orthology, IEA based on Trpm (Dme)
